# Limited knee extension

Organism: Homo sapiens
Source: DisGeNET, all sources
Class: Finding

Score 0.1 to 0.3 (11):
- ATP7A (ATPase copper transporting alpha)
- EZH2 (enhancer of zeste 2 polycomb repressive complex 2 subunit)
- GABRD (gamma-aminobutyric acid type A receptor subunit delta)
- GABRG2 (gamma-aminobutyric acid type A receptor subunit gamma2)
- SCN1A (sodium voltage-gated channel alpha subunit 1)
- SCN1B (sodium voltage-gated channel beta subunit 1)
- SCN2A (sodium voltage-gated channel alpha subunit 2)
- SCN9A (sodium voltage-gated channel alpha subunit 9)
- ADGRV1 (adhesion G protein-coupled receptor V1)
- STX1B (syntaxin 1B)
- HCN1 (hyperpolarization activated cyclic nucleotide gated potassium channel 1)

UMLS: C1844690
